Organism: Homo sapiens
Source: ChEA3 tissue library, adipose
Content: genes co-expressed with the factor in samples of this tissue

Co-expressed genes (300):
BATF2, HFM1, PPDPFL, EFHC2, RP11-386M24.4, CEACAM3, RP11-176H8.3, CTC-338M12.13, RPL37P23, RP1-159M24.1, RPL14P3, RP11-244J10.1, RLIMP2, DPY19L1P2, HEY2, SHISA7, ABC13-48559800H2.1, AC006014.8, RP11-475C16.1, FTH1P20, CH507-9B2.9, TIPIN, PTGDR, PIPSL, RABEPK,
TMEM17, ASTE1, TNRC18P1, A2ML1, HSP90AB3P, NEURL1, CFHR1, RP11-73B2.6, RP11-402K9.1, RP13-104F24.3, DPF1, NRBF2P3, KLHL4, TMEM186, CHST6, DMC1, MACROD2, ALKBH2, FAM149A, NEDD8-MDP1, ATXN7L2, POLR2J4, ZNF792, EEF1AKMT3, GS1-114I9.3,
CYP4F11, INTS10, TRIML2, EEF1A1P6, CARD16, ANAPC10, RPS23P8, GCOM1, TTC39A, ZNF566, RP11-452N17.1, TBC1D10C, ARG2, RASSF9, TIMM8A, PPOX, ADCY10P1, AC093616.4, PGF, TUBB2BP1, CDK5RAP1, TIFA, HERC2P4, THEM4, CRACR2A,
CHRNA7, SIX3, TRMT6, ZNF71, CMC1, HCST, ZFP30, ZNF419, DUOX1, CRADD, ZNF253, SFMBT2, FN3K, EPM2A, LA16C-306E5.2, ZCCHC9, NPM1P14, TMTC4, LCMT1, MCOLN3, TPM3P9, PHETA1, CCDC152, RGPD8, USP16,
C17orf58, ZNF561, RP11-507K12.1, GOLPH3L, MICU3, LL22NC03-80A10.6, GCA, HECTD2, CHST15, RBM38, PEX3, KAT14, TESPA1, ANKMY2, TOR4A, GABPB1, CLDN18, LGALSL, SETDB2, CDK8, VPS36, CMTM7, RAB11FIP4, ZNF444, ZCCHC8,
RPS7P4, HES7, SPATA6, CDCA3, DCAF12, RNASEK-C17orf49, RHBDD1, POLR1F, GALE, SNX11, WDR20, VCF1, DNAJC18, SLC4A1, FAM53C, RYR3, CCDC9, HS3ST1, SIRT5, CDC23, USP30, RNF144B, DPPA4, AC004386.4, TM2D1,
TAPBPL, RP11-154D6.2, IFT122, HNRNPUL2-BSCL2, ZNF44, TMEM203, TMEM38B, ANKEF1, PRKRIP1, DNM1, SLITRK2, LINC02210, TAF12, BCORL1, GRIPAP1, AVEN, ZNF345, MCM8, UBR2, BMPR1A, CTCF, SFXN2, RPL36A-HNRNPH2, ANGEL1, TRIM25,
BMP6, TMCC3, TBXAS1, BKGD, CH17-5A7.1, MAD1L1, VAMP4, NME7, IPO11, RUBCN, LRRC37A16P, ZNF385D, YTHDF1, NOL8, FRMD3, LMLN, FBXW2, SFT2D1, UEVLD, ACOT9, CEP89, CARD10, TBC1D13, NAA35, POLR2H,
FAUP1, NFXL1, TBC1D5, MTMR3, PPM1F, YJU2B, NABP2, SLC49A4, EEIG2, CRNKL1, H3C8, ING1, NFATC2IP, FDX1, ZNF844, CYTH2, SHQ1, U2SURP, PPP2R2A, STARD10, SLC45A4, RAB11FIP1P1, CXXC1, TGFBRAP1, ZNF382,
PAAF1, KIFBP, GFRA1, COA8, CBFB, HFE, MAT2B, MTIF2, SNRPB2, CBL, GSTM4, SEC11A, HMCES, NSA2, WBP1L, NOL11, NEMF, ZNF318, TBL1X, ZNF766, CRBN, UBALD2, USP48, SCMH1, TRIM14,
POMT2, NEDD4L, EXOC2, KRCC1, RP11-111M22.2, RP11-705C15.2, IRF3, ZNF430, KMT5B, ANAPC11, NRGN, MRS2, CHD8, SMC6, ABCF3, GIMAP1, TK2, MTIF3, EMILIN2, SNW1, ZFY, CERS5, ADAMTS18, SLC35H1, MLYCD,
PTPRA, SLC37A4, MMRN1, CPEB2, LACTB, RLF, ATAD3C, H2BC6, HGSNAT, TRIM52, CREB3, RET, EHHADH, ASNSD1, SPRING1, RSU1, SENP7, SLC25A37, REEP5, ERO1B, EIF1AY, CD302, STS, RCOR3, SPIRE1

Transcription factor: ZFP2 (ZFP2 zinc finger protein)
